fibroblast (part 2 of 2)
Homo sapiens, Harmonizome dataset TISSUES Text-mining Tissue Protein Expression Evidence Scores

A connective-tissue cell of mesenchymal origin that secretes proteins and especially molecular collagen from which the extracellular fibrillar matrix of connective tissue forms. (BRENDA Tissue and Enzyme Source Ontology, BTO_0000452)

Set type: tissue
Association: protein-tissue associations from automated text-mining of biomedical literature
Measurement: association by text-mining

Genes, continued:
CGB5, FUT3, BTN3A3, GZMM, AKAP8, CASP8AP2, PTK7, LHFPL6, TMEM53, MTMR12, MAP3K14, CGB3, CGB8, ARHGAP25, CYP2D6, DDX19B, SERPINB10, MAMDC4, DHPS, LAMC2, TSPAN1, DUSP7, INPP5D, NT5C1A, CAMKK2,
CDC42EP5, SURF6, ASGR2, CDC42SE1, WASL, CDC42SE2, RPS3, SNX1, IFNA8, ASGR1, BTN3A2, TRHR, VMA22, DLG2, HNRNPA3, ARID5B, ADGRE5, CALY, DUSP12, TKTL2, KCNE1, LHCGR, NTRK1, GGH, EML1,
PBK, KANK4, IGLV2-8, WIZ, LMNTD1, ETV1, DSG2, PEF1, RGS6, ST8SIA4, RUVBL2, HIVEP3, KIF23, UGT2B7, ARSG, SLC35B1, RPL34, BTAF1, PXT1, CYP17A1, SSTR3, PDZD4, TNK2, SPIN1, EIF3F,
GRK1, RUFY1, RBM22, RND1, GFER, ATP2A1, AKAP9, INPP5A, SAT2, TMSB15A, TRIP10, WFDC1, LRRN3, HES3, RAP1GAP, NCKIPSD, IGHV4-39, IL16, BAIAP2, ADCYAP1, RASGRP2, CDK16, ATP23, SORBS1, PRELID1,
SLA, DCUN1D1, KCNQ1, LSM1, RND2, SSTR1, IAPP, MKRN1, ST8SIA6, ARHGAP24, VILL, ZNF17, HOXB6, MVP, NTRK3, ACTR1B, RNF17, STRBP, IFNAR1, CHST3, VAMP7, PPP2R3A, PDE4D, MAN1B1, RMDN1,
CCDC25, FBXO30, CAPN8, LGSN, JAM3, TTC3, EEF1A2, RAP2C, SSTR2, EPHA8, NR2F6, MYO16, GUCY2F, MEP1A, MEP1B, ROM1, CIDEC, RXRB, MYO10, NUDT16L1, POLQ, RPN2, SMYD3, FDXR, IRAG1,
SH3PXD2A, LAMA5, TOB1, DGAT2, DUSP3, QARS, GNRH1, MLKL, MSRB3, DEFB105B, LAMB3, TJAP1, CENPW, DPEP3, KCNK10, TENM2, C19orf33, RFC1, CTNND2, KDELR1, PRIM1, NKRF, CYP2D7, SFMBT1, STARD4,
DSC3, FAM170A, VPS26B, CCAR2, ZRANB2, GCA, DPEP2, TAB3, DCUN1D5, MAP3K10, RGS19, ST3GAL1, SUPT20H, MST1, TNKS, DPEP1, SCAPER, RPN1, KDSR, NAT2, PTGFR, UCK1, UBXN11, MGAT4B, AOC2,
KANK3, UCKL1, GSDME, MPV17L, SELPLG, CHORDC1, RNF185, SDK1, ZBTB6, UCK2, RASA3, STX6, ANGPTL1, GUCY1A1, FOLR3, TNIK, GUCY2D, NLE1, ARHGAP32, SLC13A3, ENPP7, MFNG, DNAJC28, TNFAIP3, NR5A1,
SCRN1, PAWR, KCNE2, NAB1, ST8SIA3, FSHR, ITPR1, MMP17, MRPL41, MGAT4A, LDB3, CRTC2, CD300LD, DSC1, SALL1, APBB2, CAPN5, NLRP2, BMX, RPL32, GTF2F1, KCNJ12, ALDH1A3, PNLIP, ALDH1B1,
TDP2, NR1I3, IL5, KCNK4, CUL5, ZNF3, ABCC3, ST3GAL2, GDI1, TM7SF2, STARD5, EBF1, SULT1E1, EPB41L4A, AP2M1, DOK1, KCNK2, RBBP6, DGAT1, BRS3, PTPN20, FADS1, CD53, CHIC2, PDE4C,
TBX22, WBP2, LAMTOR1, RGL4, PTTG1, B4GALT4, SAXO6, CSDE1, HTR2C, DDOST, PLAAT1, PSMC5, CES1, SERTAD1, RANBP10, RPS6KC1, MTNR1A, AVPR2, SLC10A2, CREBZF, GLO1, ZNF83, NUDC, CCDC6, WDFY3,
SLC25A5, POLR2E, SCTR, STX17, PSD, H1-2, SLC6A2, USP17L2, SUPT3H, TACC3, FGA, IFNA4, CASZ1, FFAR4, CAMKK1, COXFA4, EBNA1BP2, IL5RA, BTK, ETV6, YPEL5, STK25, PTPRR, EXOSC8, HTR1E,
PI4KB, NME1, DIXDC1, ARNT, KCNK18, ACBD5, SULT1C2, TOP1MT, CISD1, TPD52, KCNJ8, FAU, RGS4, FNDC1, YJU2, NKX6-2, POLD2, ADAMTSL1, PPIC, TOB2, SFXN3, LNPEP, SSTR4, IFNA21, CYTH1,
DOK3, ACAP2, CDCA3, LRAT, NISCH, PPP2R5A, ARHGEF10L, SPTBN1, TPMT, BAG5, KDM4B, BTG1, CYP4V2, CHSY1, IFI6, ITPR3, AGPAT1, TMEM108, NSF, EIF3H, GALNT1, TRIM27, ZNF408, HELZ, MIR186,
ING2, SLCO1C1, ARL4A, CREG2, CLCN3, IFNA17, CH25H, NEK7, DNTTIP1, NTRK2, GNB5, TTL, BRD3, PIF1, C1orf35, HOXB7, CT45A1, FUT5, SBNO1, PLEK2, TAF15, LPIN1, THRSP, VPS72, TAF7,
SLC22A9, FHOD1, FILIP1, SSTR5, SLC26A4, PLAG1, GPSM1, FUT2, TBCD, GRIK5, F5, SLC22A11, TSHB, DR1, XAF1, IL6ST, OLFML3, EIF3E, EIF4G1, MPP3, ABCB5, USP4, SERTAD2, SLC4A9, C5AR2,
GGCT, NR2C2AP, RUFY2, SELENOS, CHRM2, ATP2A3, MXD4, ACVR2A, GRIP1, CAD, ALMS1, RAP2A, BIRC6, RDH5, NR2C1, ADRA2A, INSIG1, PITPNM1, MTFP1, GSPT2, CCKAR, RGN, TNFRSF10C, TES, UBA1,
DGKG, RELL2, HBG2, COL17A1, SCYL1, ADRA2B, ENTPD1, DRAM1, TXLNB, RGS12, ANXA8L1, SLC29A3, NCK2, LARP1B, CABLES1, MTTP, ZNF513, SCGB1D1, B4GALT3, RTN3, BLMH, STX4, DVL2, B4GALT2, KLHL20,
RTN1, MAN1A1, SH2D1B, NR1H4, PSG9, NPL, ZNRD2, ZNF438, MOSPD1, ZNF649, PPIP5K2, GUCY1B1, HARS1, EIF5A, GIPR, GSPT1, PLGRKT, PCDH8, COPS7A, ZDHHC19, REXO1, FNDC3A, NXF1, TMEM147, EMP2,
EMC3, BRD8, AKR1C2, MUC15, HLF, RELCH, REV1, MAT2B, PRMT3, GABARAP, LILRP1, SNX8, MKLN1, MAP3K13, ZNF641, LCT, FFAR3, METAP1, TAF11, ARID1A, ZNF606, NUCB1, ZNF418, FGF18, DLG1,
LRRC1, RIPK4, SIMC1, PFDN4, NAT1, ANTXR1, AKR1B15, MYO3A, ASB10, CYB5A, PLXNA1, ZDHHC5, OXTR, CDK17, SLC7A9, BOLA1, GORAB, UBLCP1, SSNA1, SI, NEU4, TRIM14, POLE4, PRELP, ZNF689,
PDP1, GNRHR2, UBP1, PNPLA6, CHST7, BAZ1B, FUT7, H1-6, ZNHIT1, POFUT3, ELOC, CHPF2, RAPGEF6, ANKRA2, CD300C, OPRM1, SLC5A5, RDH12, SPRYD3, CENPT, KIFC1, PRRT2, ZNF383, CD300E, HIVEP2,
AVP, DERL1, ETNK1, CAMKV, EDDM3A, PABPN1, HEBP2, KRI1, PMAIP1, ING3, SIK2, KCNK9, PLXNB1, HTR1B, CDC42EP2, POLE3, TSPYL1, SCYL2, APEX2, SLC27A4, SLC22A6, ZNF540, FERMT2, SNX25, TMEM9,
CRISPLD1, VLDLR, MED8, PLEKHF2, MEST, SNX27, PDCL3, NR2C2, GABPB1, GPAT3, SMAD9, CTNNA3, PAPOLB, LARS1, SEPTIN5, CCNL2, ITPRID2, CCNL1, TMEM45B, NNMT, DIRAS1, STXBP3, RASL10B, CIT, GBX1,
SLIT1, TRH, SOWAHC, SPI1, IRF2BP2, PLCB2, DGKI, NRIP1, PPP1R26, CCDC112, CEP70, UIMC1, DRD2, ENTR1, KLF6, TMA7, TAF13, FUT6, MTA1, MTBP, ENTPD8, KBTBD7, KLHL23, MKNK1, PRPF39,
PIWIL2, ACAP1, RIOK1, RACGAP1, HS3ST1, SBF1, MARCHF10, CCNH, TET1, BZW1, PARM1, ENTPD6, PTAFR, CFAP410, FKBP14, FADS2, TGFBRAP1, DTD1, SULT2A1, IFNA7, MATR3, PKIA, SLC15A4, CDK5R1, DAZAP2,
PIGU, LHB, RHEBL1, TEAD1, TRAPPC2, GRAP, XPNPEP2, PPIL1, MGLL, GSTM1, CR1L, UGGT2, CDHR5, SEC61A1, EARS2, ECM1, H6PD, AHRR, HNRNPL, CD48, ANP32D, MMGT1, AP3S1, UTS2R, CD226,
ARHGEF5, SPRYD4, ST8SIA5, ARL4D, WDR45, KYAT1, GPHRB, CD247, ZNF552, KANK1, ALDH1A2, SUGP1, SLC9A1, RSU1, CYTH3, PBX2, ADRA2C, GPD1, PAX4, ACKR5, ZNF446, PXK, CD300LF, INMT, LRATD1,
RALGPS2, ADIG, RGS3, SLC3A1, CYP26A1, LGALS12, LY6E, PTPN23, POFUT4, PIWIL1, IGFBPL1, OMA1, MYEOV, VRK2, KRT81, ST7, PES1, GALR2, CDCP1, IL23A, FCER1G, MAP1B, KIF5B, SLC5A9, MYBPC3,
HNRNPD, VCY, VCY1B, SSBP2, ALKBH5, GAPVD1, GPHRA, LYRM1, FBLN7, GPHN, CREM, MAP4K1, P4HA3, TOMM70, SMR3A, DTYMK, NFE2L1, RELL1, GDI2, DDX25, DLG3, SLCO4A1, XRN1, THAP12, SLC25A19,
SLC26A11, NUP98, CNOT6L, ELOVL4, TTK, ST8SIA1, IL4R, MAPK12, IL17RD, ADCY3, NAT10, PTTG3P, MYOC, KLF3, PLEKHA2, CHCHD2, SNX16, PDE4B, PAK4, IGSF5, CXCL17, KARS1, PRPH2, IRS4, ARFIP2,
NFKBIL1, TBXA2R, SLC6A4, ACD, DUSP15, STK17A, ST3GAL3, CAMK4, TDRD7, HMGCLL1, RPS27, UBE2L6, AGXT, KRT9, EAF2, CHST5, MAPKBP1, PLBD2, CREB3, VPS29, BOLA2, BOLA2B, SLC27A5, AHCYL1, EIF4A1,
FGG, ARHGEF19, CDC42BPG, FGB, SNX15, OPRL1, SLC2A11, GCFC2, LEMD1, IL18BP, XRRA1, MPL, PSKH1, HSD17B7, APOH, AKR7A2, NACA, SYNJ2, PSMD14, DCP1A, POLK, NRSN1, CHGB, BORA, GPRIN1,
GALNT17, RAP1GAP2, SLC19A1, UGGT1, TSPAN16, LHFPL5, PMVK, TRIM69, DGKE, H1-0, LTK, ST6GAL1, CDK18, VAMP3, ACSBG1, ATP2C2, BTF3, MAP4K4, INPP1, ANKRD26, FAM20C, ZFPM2, PDE3B, CNGB3, RGS16,
RS1, IFNA10, GFRAL, TRAK2, SCGB2A1, CAPN3, ZHX1, SON, HOXD9, CST5, STMN2, AJUBA, EFHD1, AADAC, CDK10, GAREM1, LTC4S, ARL3, ESYT1, PIPOX, UGT2B11, VIPR1, ART3, NFASC, PTPRM,
ADGRB1, PDC, CHST1, MUTYH, EEF2K, ACSBG2, SLC26A8, PRPF40A, MSRB2, ESPN, TMPRSS15, RNASE8, S100B, GLUD1, SEMA4D, VHL, SNRNP200, ATXN1, ZBTB1, LYPD6, ITK, ACTR3, SRSF5, MAL, FLRT1,
G6PC1, ATP13A4, POMP, RAB30, FA2H, AGPAT3, CEP104, ENTPD2, NEIL2, MC5R, CABS1, KDM6A, PLEKHO1, FAAH, KLF1, FCER2, WBP11, TMEM47, G0S2, ALDH1L2, ALDH2, GGPS1, ADIRF, COX4I1, VAMP2,
UGT2B10, PTPN18, TPX2, CRHR1, ENTPD5, RANBP9, PDZD2, RPL29, SYTL1, CHST8, HNRNPH3, PITPNC1, RASD2, LCE3B, C1RL, LRIF1, PPP4R1, UBAP2L, KCND2, MGST1, SLC45A1, SH3BP5, PTCHD3, CD302, CCL24,
PHIP, UGT2B15, DGKB, TPST1, MIR1273D, TP53RK, CD300LB, FRMPD1, SCD5, CYP4A11, FGD4, AGPAT5, IL3RA, OGFR, TCEA1, PLAAT5, ELOVL3, MOSPD2, PADI2, HSD3B2, TBC1D4, PLA2G15, NDC1, ZFYVE16, KLRA1P,
DEPDC1B, A2ML1, UBE4A, NDUFB11, HRH2, ANO2, NR0B2, BRDT, MARCHF2, CCDC3, RNF8, ISLR, YJU2B, PPM1B, YPEL1, TRPC3, MMP24, ELOA, GHRH, NBPF1, SH3RF1, TBC1D10C, ABCA10, OSBPL10, LCE3C,
H2AZ1, NUTF2, KCNAB1, RPL31, ACSL1, DUSP26, PRMT6, RAB32, UBE2E3, UNC50, ATP2A2, KPNA4, NR1D1, MC4R, ZNF415, FOXD2, PITX1, DHX36, RAI14, PPEF2, TADA1, SVEP1, CTSW, INPP5E, STXBP4,
SNAP23, ARHGDIB, BBS12, STX1A, MZF1, CSPG5, IGLV5-48, LMTK1, DNAJA4, CYTH4, IFNL1, CYTH2, NUP93, RGS7, RGS9, TXLNA, GLDC, PCSK7, MAPK13, MC3R, SH3BP4, GPR179, PCYT1A, KAT7, CUTC,
CBFB, ZNHIT2, TCF15, SPZ1, TMLHE, GPRC5A, MRAS, AQP7, TMEM119, HADHB, DMKN, TRIM44, APBB1IP, MRPS31, CFAP20, RALB, ALG10B, SERPINA12, PLIN4, FAHD2A, MAST4, NEU2, CELA1, BBS10, ZNF219,
GIT2, TEC, FCER1A, TNK1, FCGR2B, STIM2, EIF2B5, POLB, ERAP1, DBI, OSBPL3, NFE2L3, GRIA1, PICK1, GBGT1, BLTP1, RAB4B, ALDH6A1, SNTG1, CPZ, PPL, GSTM4, ADCYAP1R1, CNMD, SLC2A9,
RAB5B, SPATA18, TXNL1, KIF5C, DNAH1, CTSO, NBAS, TACR3, HAX1, MVD, SH3GL2, ZNF711, SIL1, OSBPL7, PIK3R3, TNFAIP8, SAAL1, CPE, WASF2, VPS25, B4GALT1, HNMT, MED26, MYBPC2, ABCA9,
TPD52L2, NLGN4X, HEMK1, MYO3B, ACTN1, ADCY4, PPP1R3C, PDS5A, CRYGD, TEP1, TRIM31, INTS8, MUSK, PCP2, ECHDC2, UPK2, GPR50, NACA3P, HCAR1, RHAG, PSMG1, PSMD2, TEKT4, NUP62, NPB,
MAOB, RBAK, BRD7, ADCY7, IQGAP2, SEMA6B, AGTRAP, CD2AP, ACP6, CHODL, KLHL31, HSPH1, PPOX, SH3BGR, GSTO2, AGPAT4, U2AF2, GAL3ST4, SLC5A4, RPE65, UBE2M, TFCP2L1, WBP2NL, CHEK2, GLUD2,
TUBGCP4, MYOM2, ANKRD30A, PDP2, UCHL1, TRPA1, CES2, PAIP1, TRARG1, MS4A3, MBD2, IPPK, CNTFR, RAPGEF2, TSPYL2, GNRH2, TMEM123, SLC34A1, ADCY5, DYRK4, NPFFR1, PRAMEF20, BLZF1, YWHAH, GGNBP1,
ESRRA, CMTM2, ST6GALNAC3, CLGN, NMUR2, CBFA2T3, SF1, FKBP5, FIZ1, TINAG, ARHGAP10, PACSIN1, TSPAN2, ENTPD4, ADCY1, HS3ST5, VPS28, SPAST, ADCY9, ZNF253, LECT2, EXOSC4, VIPAS39, SEPTIN11, MAK16,
SYNGR2, TNFSF15, TRIM36, PTPN21, PEX11B, NFIL3, HTR3B, PTGER3, CYP2A6, PAX8, KCNK3, KCNC1, RAB5A, CETN2, DUSP22, DLX3, P2RY14, MGAT1, CACNG7, PGLYRP1, MC2R, HSDL2, PCYT1B, MGAT3, DDAH1,
KPNA2, PNOC, ABHD15, PIKFYVE, ZNF706, AURKC, HTR1D, PELP1, CHUK, CSGALNACT1, NAT14, TCF7L2, LIPG, AHCYL2, GAL3ST3, EIF1AX, DNMBP, NGRN, RMI1, SLC25A24, HJURP, UPRT, SYTL4, FFAR1, UGP2,
PGS1, BAG3, MCHR1, CTNNA2, PFKFB1, UBE2B, ENPEP, FLOT2, ST3GAL4, RCN2, RPS28, PCYOX1, PARK7, RASGEF1A, DIO1, PID1, MIPOL1, CD82, XPNPEP3, DENND2B, APOC2, ARF5, ADCY10, NANOS1, ANKRD28,
SLC75A1, OXGR1, CD3G, HPGDS, SLCO1A2, CAMLG, CRELD2, ARIH1, ADM5, PFKFB4, TAF1A, TAX1BP1, HOXB9, CNDP1, PIAS4, DSC2, LPXN, SLC5A2, XPR1, MAGEA8, RAET1L, TRAF7, IFI27L2, ADCY8, MTMR1,
SF3B1, STMN4, MTNR1B, NYX, TRIM35, PLPP1, SLC1A2, NAPEPLD, FBXO3, MAP3K20, CPSF4, KCNJ5, ACADM, RAB18, ASF1A, DGKA, HDAC8, WNK1, PTPMT1, CBR3, ERV3-1, TST, SLC10A1, HIPK1, AP2S1,
FERMT1, NSMCE2, RAB11A, RGS20, MYO5A, INPP5K, RBP4, MLLT6, TBXAS1, IL34, HS6ST3, TUBB1, DIRAS3, UBE2K, GCN1, ADAMTS13, RAB19, VSIG1, H1-5, RGS5, NEK6, ABCA6, SPINK6, PPFIA1, IL12RB1,
ST6GALNAC4, SLC25A10, LRIG1, MTARC2, CENPQ, PIAS2, PHF19, DLK2, TBC1D10A, ZNF296, RETSAT, PPM1E, GYPA, FLNC, VPS37C, CYP2A13, MED6, CBLC, RBL1, PLEKHA1, DDX5, SNAP91, PECR, LPGAT1, SSBP3,
UBE2L3, VNN3P, ITPR2, MAPKAPK3, RASIP1, RAET1G, RALBP1, GRK5, OR6C2, SLU7, AVPR1A, ANKMY2, KRT23, GMPR, NT5C2, RHPN2, INSIG2, ATG9A, BMF, PDS5B, SCGB1D2, NOCT, CARD10, TPT1, PHACTR3,
USP42, NAT8, CRYM, FEZ1, RHOT2, PDE11A, USE1, DEGS2, AKR1C4, SYNJ1, TECR, LCOR, PLCH2, TMPRSS9, PAQR3, RDH10, ARHGAP33, SSR1, EPB41L2, ADPRS, PDLIM5, ATXN2, DRC4, RNASET2, ARHGAP9,
HCN4, PNMT, NEBL, INIP, SNX9, GHRHR, ADH1A, CRLS1, ABTB1, ADM2, H3C1, LHX3, CHI3L2, PTPRQ, WNK4, C1orf174, TUBA1B, SLC2A4, HCAR2, MN1, NUBP1, SNIP1, CHRNA1, TMEM135, PROM2,
KCTD13, IPMK, QPRT, SAPCD2, MED4, CARD16, IQGAP3, MTF2, RAB2A, ST8SIA2, CEACAM1, PAK3, CLIP3, PLCG2, PRCC, KRT86, RYR1, SHBG, RGS1, PLN, NRL, SYT2, SYVN1, GALR3, PDSS1,
POLG2, TDG, PRRX2, SPN, CHRAC1, GCK, NDUFB9, CNN3, TBC1D1, SLC4A10, ATXN7, MIR133B, FIBIN, E2F2, RASGRF1, C1QTNF3, FBXO33, PAMR1, HEATR6, TFAP2B, H3C7, H3C8, H3C4, H3C12, H3C11,
ALG11, H3C2, SCGB3A1, ANLN, SLF1, TMOD4, APOC3, NPTXR, HBZ, GPAT2, IGFL2, RHD, UBR3, CLIC2, MRPS27, CRLF2, LIMD1, MREG, NEB, CUL2, ARHGAP26, REPIN1, PLRG1, SH2B2, TBC1D20,
DUOXA1, SEMA3F, UPP1, STX16, KCNJ3, MIR210, EXOC6B, DAP3, CREB3L4, KIF12, ELOB, RNPEP, DPPA3, NR1H3, NEO1, CEBPE, MED14, CPT1A, GZMA, ALOXE3, MYO1E, POMK, TTC34, MAN2A2, RNF11,
PDCL2, MYO1C, MLNR, DNAJC16, MMRN1, COPZ1, RPIA, MOAP1, PKD1P6, CRX, TMPRSS2, PIBF1, TUBA1C, ALKBH3, CTSV, IP6K1, ASB6, GAK, ITPKC, BRD4, RGPD1, TOPORS, GART, CASP4, DOC2B,
PSTPIP1, ATG2A, CREB3L3, SETD7, PTGR3, KCNJ1, PATZ1, QNG1, ARSF, HUWE1, RALGAPA2, BMAL2, LARGE1, CCDC80, EPGN, HGS, TXN2, PNPLA3, IFT56, LPIN2, LCN1, ZBTB7C, RANGAP1, AZGP1, CARMIL2,
RPLP1, LPAR4, RAD54B, UBA5, SAFB, CDH13, CIAO3, RAB3GAP2, MTCH1, DNAJB4, N4BP1, CACYBP, VAMP1, MAN1A2, TRIM13, NCOA4, DLX2, PGBD1, ABCB7, IFT46, TASP1, SETBP1, ATAD5, TSNAX, SP2,
CCRL2, FAM50A, TXNDC11, ZC3H12A, NFATC2IP, AGPAT2, FLT3LG, TINAGL1, EIF2A, TMEM182, LGI3, PTPN7, NFKBID, ODAD3, CYP7A1, SLC7A14, DEFB103A, LRFN5, DUSP9, HMCN1, TTI1, GALNT7, ARRDC4, USP26, FIGNL1,
ELAVL2, CFAP53, WWP2, CCL16, RNF111, RPS8, PTPRB, NAP1L1, CFDP1, PAFAH2, ALDOA, APOL1, RPTOR, FOXN3, ADH4, ATP6V1D, RPL4, GFPT1, PPP1R16B, SGK3, TKFC, GLYATL2, LNX2, CEP55, IL4I1,
SSRP1, RAB40C, PDAP1, CYP8B1, RAB17, TBC1D7, ATG2B, UCHL3, TMBIM4, NAGPA, CLPB, OR2AG1, GNB1, ZMYM5, SEC61B, INCA1, NDUFA11, IGLV5-52, ANGPTL5, KLHL12, SLC25A40, ERO1A, MCPH1, COLQ, NSFL1C,
MAP1LC3A, EIF3I, LAPTM4A, ATP5PD, HSPE1, SPP2, PPIP5K1, TNFSF14, ACSL5, CAVIN3, NXN, WNT8B, S1PR4, TMED2, LPIN3, CCT5, ACIN1, IMPG2, PPP1R8, NSDHL, HNRNPUL1, MCM10, CSF3R, DEFB103B, TUBB6,
MADD, ZNF830, GJD4, PANK3, TXNDC17, FBXO9, MARCHF8, GGA2, GNB1L, SLC18A2, SASH1, UVRAG, DCBLD2, JAZF1, UCMA, RMI2, CPAP, EPM2A, TP63, PTBP3, NAA15, SLC18A1, RABAC1, PAX5, MORC2,
PDCL, MED24, MTMR14, ARFRP1, PEBP4, PENK, RARB, TOMM5, PMF1, FZR1, SDR9C7, TOM1L1, CREBL2, RPS25, BHMT2, ADH1B, ZFP36L2, HMOX2, MIIP, PKDCC, MPHOSPH9, PBRM1, PHF20, SELENOF, MMD2,
AKAP11, KCNA6, PEA15, WIPI2, QRFP, GOLGA3, TRIM15, LIPI, BTBD1, RO60, TRIM10, GPD1L, EHBP1, GINS1, GFRA1, TNFRSF11A, ACSM2B, HAVCR1, TRAF3IP2, MARCHF5, CHAD, MRFAP1, INTS6, EHD2, ELOVL7,
TRIM24, COMT, SLC39A6, CST4, CHST12, MED31, KLK15, HOXC12, GALNT3, LAYN, MT1G, ADH6, MPEG1, PLEKHF1, RNF144B, CCDC34, SRSF6, CACNA1F, GRIK3, AIFM3, PRSS3, SLC9B2, CLEC3B, FXR2, CLTA,
C1QA, TOLLIP, XPO7, NMT1, MED30, CACNB2, GNAI3, TEAD4, COL5A3, PREB, BAG4, CHRNE, KCNU1, FLRT2, DMTN, THOC6, SLC52A2, OMD, SESN3, PRKX, ASPSCR1, ZNF215, MELK, TMEM176B, PPP1R13L,
TRIM26, RPS7, PCYT2, GAL3ST1, HSFY1, HSFY2, APOL2, MOCOS, GYG1, LSM10, SACK1H, ST6GALNAC5, CDC45, MLXIPL, DDX6, ARG1, UGT2A1, DCLK3, EAPP, NGLY1, CERKL, AURKA, THRAP3, NLRP8, PLA2G4B,
JMJD7-PLA2G4B, EXOC7, LMO3, ADAMTS8, HUNK, MIR19A, RAB15, NR0B1, C8B, EHHADH, CPQ, NLRX1, MAP4K2, TESMIN, ADO, MAPRE3, GOSR2, KCNAB2, PAQR6, SGMS2, NCOR2, DGKD, BHLHE41, PIGG, IL1R2,
HES2, DDHD1, NFATC4, AGO1, NDUFA2, EXTL2, FGGY, EFNA5, RBL2, BRIX1, MAP2K2, GSK3A, IER2, PSMB5, CYC1, ALAS1, IL17B, KCNIP2, SLC23A1, EXTL1, MT1X, MYBPH, SLC25A3, RAD54L2, RAB4A,
KCNAB3, CELA2A, STRA8, CEMIP, SIGLEC14, MED12, SOS2, TRIB3, MAK, CAMK1, USP44, COQ8A, ACOX3, CDO1, ROBO3, PRG1, CCNDBP1, KLF7, C1QTNF12, KDM5C, IER3, CLCN4, UCP3, HSPA2, ALKBH2,
KDM8, SRCAP, KAAG1, SOX18, MTARC1, PPP1R16A, EIF5, PRKD2, TNFSF12, ZBTB38, ANP32E, DAAM1, CDK11A, PRR4, PSMD11, MAP3K9, SQOR, MEX3C, SLC19A2, SLC25A22, PPP2R3B, TNNT3, BCAT1, ABI2, SLBP,
TSN, DHCR24, STARD6, CEP152, COX6B2, CORT, ACYP1, ZFYVE1, GABARAPL1, SCAF11, SEMA3D, OIP5, CST2, EPHB2, ANP32CP, EDN2, CD14, MT1E, GPR143, DFFA, EDC4, NBPF8, MOSPD3, GPM6A, ACYP2,
CITED1, NTSR2, CYB5B, RGR, DMRTA1, SLC10A3, BRINP3, RCOR2, STX18, YIPF2, NAV2, SEPTIN4, COL4A6, PAG1, B3GALNT1, PLIN3, COX5A, KLF9, NUCB2, LY9, ST6GALNAC2, RPS16, OPTC, TNFRSF10B, PNPLA4,
KHDC3L, PLXNC1, ZDHHC13, SETD1B, PLEKHB1, PTPRU, CNTN2, STIL, SGMS1, RFXAP, BUB3, PPP1R9B, WDR48, ME3, ALYREF, CUTA, NTHL1, IGLV3-9, MYO1D, PKIG, SEL1L, LINS1, DNAJC10, APMAP, PRDX3,
SAA4, NXNL1, FABP5, ELF3, CPLX2, ASMTL, RPL18, TRPV4, TRIM5, TSPAN8, ACSL3, PYM1, YWHAZ, SH2D3C, WIPF2, SSX2B, USP2, PDCD11, LCTL, GH2, SP9, MPDZ, MRTFB, TANK, CMPK1,
PDE6B, EMB, ANP32B, IL10RA, NUMBL, FRAT2, CDK12, CHN1, NCAPD3, MIA2, RAB3D, A4GNT, MIR221, LSR, IGHG1, GRB14, COL19A1, BCL10, IL17RE, CAND2, SIGLEC7, NCAPD2, RPS6KB2, SMARCC1, NDUFA13,
CYP2C9, EPAS1, GBX2, HELB, STBD1, BAG6, TP53AIP1, MLXIP, PI15, CRNN, PAX2, RNF10, PSAT1, DFFB, ERCC8, NDUFB8, ADORA2B, RCOR1, NINL, ACACB, PCBP2, DYNLRB1, HDAC5, AMTN, MYO5C,
FLRT3, NEDD1, UPF1, GCC2, NUDT5, GPLD1, ILF3, CLEC1B, SOCS6, IL13RA1, CDC23, EPHB3, PKP2, UCN3, PLA2G5, PDE7A, TAS2R9, ZNF185, APEX1, KCNIP4, PLCZ1, ADH7, CISD2, GTF3A, NIPSNAP1,
NDEL1, PPP1R15B, SH3BGRL, MEOX1, STOM, SEC31A, MAP3K8, SMARCD1, ISM1, CCR10, UBR4, ZNF395, CCAR1, NTN4, C5, PREPL, VIPR2, LSS, MED29, CYP2R1, KIFBP, AVIL, CLIC3, FXYD1, HYAL4,
NOP2, ABCA7, HIVEP1, UBL5, DBT, MAT1A, ARHGEF18, CD320, INF2, ART1, RASSF1, ATG10, PDIA6, IL19, KCNA2, ATL1, BTG3, SLC16A10, ICOSLG, BPIFC, ARHGEF3, RGMA, MAB21L1, MIR223, MFSD8,
SH2D2A, NIPBL, STEAP2, ACSL4, NPY1R, OSBP, B4GALT5, JMJD1C, KCNE3, RBMXL1, NDUFB6, DPYSL2, SLC5A1, AIP, RLN1, VPS4A, ODAM, RBM14, SRPRB, RRAD, INHBB, TMPRSS4, ASCL3, CDC16, A2M,
MIA3, PPP1R12C, GRHPR, MYH14, CASP10, ANKRD6, UBE2D3, ZKSCAN1, SIN3B, WWP1, PDZRN3, TUBB, ARHGEF6, PSMA5, CYP3A43, SIVA1, TOX, TOX2, RANBP17, ESPL1, FOSL2, CYP11A1, DOCK9, PLCB4, LCA10,
NSD3, CYP4B1, PCGF1, VEZF1, SYCP1, HINT2, ABCB10, NR6A1, GTF2A1L, MBNL3, CEP135, BTBD10, TNFAIP1, EPHB4, TOX4, ADORA3, ZNF347, FBLIM1, MAN2C1, FZD6, CAMK2G, IFI27, VPREB1, GPR4, CC2D2A,
DEDD, UFM1, GLIS2, LGALS7B, GPR34, UBQLN2, POLR3A, DGKZ, ACY3, IRX2-DT, SLC36A2, ALOX12B, XCL1, CKLF, KIF17, XPO4, TMOD1, EPB41L1, NCOA3, PAXBP1, TOX3, HOXB13, SERINC5, CARD6, ANGPT4,
SHMT1, ADAMTS20, SUB1, CEACAM8, LITAF, AKR1C3, REG3A, UQCRB, ADAM23, MED18, CNTN6, TSGA10, CDK5R2, ITSN2, ALAS2, CD37, ARRDC3, IFIT5, MYO6, DEFB1, LMF1, MIR22, ANGPTL7, HSF5, ASAH2,
HTN3, PLVAP, BST1, KPNA3, IGSF11, DMWD, PI4K2A, ATF6B, MGAT5B, IFT122, HMGB2, NELFB, VNN1, EIF3C, KCTD1, PCDH9, HAP1, RRN3, ROR2, RPL30, SOX5, PSMA3, ANXA2R, TNFRSF6B, IGLV2-14,
GMPR2, PAX9, ME2, PRSS50, RASSF3, STXBP1, IL9R, CYB561, MBOAT2, ZFX, MYL1, TUBB2B, GATA1, UNC119, IFIH1, DEPP1, LBP, PTPRO, NLGN1, BCAT2, GNAT3, SPOCK3, ABCC5, RAPH1, ARID1B,
COL15A1, XPNPEP1, PANX2, SH3GL3, SZRD1, HAL, BTBD7, SPATA4, ACVR1C, SLC5A7, NSD1, GPAM, DYNLL1, SNTA1, CDH4, ZNF318, TTC8, SMC5, PRIMA1, PHF5A, SEPTIN7, DSEL, XPOT, DCTN2, GAL,
LMO1, PLA2G4C, C4BPB, PDE3A, CAPN9, UBE2D2, DEFA3, ARHGEF9, FCAR, KRT24, OXSR1, OTOP1, GDPD5, SRGAP1, POU6F2, VPS54, PIAS3, IDE, CEP43, HSPB8, SOCS5, SPTAN1, ZNF382, SELENON, PICALM,
LGALS14, CD200R1, ECE1, SPAG7, TAC3, MPV17, C1QB, RCHY1, OPRK1, STEAP1, AKAP10, SLC30A7, CDC42EP4, FKBP1C, CSRP3, GSTT4, ENPP3, LIMS2, RNF20, TOM1, GSTT1, NELFA, SDK2, LZTS2, CPOX,
DPPA4, LAPTM5, P2RX3, U2AF1, SLC1A7, THOP1, RPL6, TRIM8, DDHD2, CD200R1L, GPR68, RPL23, NR1D2, SCAI, LRIG2, KIF13A, ADAMTSL3, MYOT, RNF168, ITSN1, TMEM43, TAPBP, SCN3B, MBD1, STAM2,
RENBP, CSTA, ME1, NGEF, CEACAM5, MLN, IFITM5, LIMS3, MYL3, PNMA2, SRSF9, TRAK1, SYN3, CD79B, FCAMR, F2RL3, NAPA, SYCP3, ZNF23, TP53BP1, CCNT2, RPL10, INTS11, SDHA, SPAG6,
AACS, THOC1, RAD51D, KANK2, DHRS3, OXCT2, TNFSF13, DCANP1, FANCM, GCSH, NDRG3, C8G, PBX3, HNRNPF, ADAMTS17, CAND1, PSMC1, DCAF1, EPRS1, TUFT1, HSD11B2, OR5AC2, MTHFS, RBMX, GYS1,
GPRC6A, BEAN1, STXBP2, BNC1, C8A, GFI1B, EEF1B2, FXYD5, MYO1A, MOGAT2, RREB1, CCNO, TUBB4B, NUAK2, TAAR5, RPL7, NPVF, COA8, ABCA4, PANX3, NPSR1, SEPHS2, RPS19BP1, DNAH9, SOX30,
RPH3A, SIX5, SH2B3, UBE2E2, CFH, MARCO, TSKS, HP, KLHL21, PTPRN, C1QTNF5, KCTD10, CLIC5, PTGFRN, NFKB1, BMS1, LRIG3, SKAP1, CTDSP1, H3C6, ADIPOQ, ACP1, INSRR, CBX1, TAOK3,
SPON1, UMPS, NFKBIE, SH3TC2, SLC9A2, LYAR, MYLIP, SLC9A9, CAVIN2, HK2, PRDX2, S100A12, LMCD1, GADD45GIP1, SOX15, DEFB104B, SLN, F11R, RHOC, LBR, CNOT8, BBS7, THOC7, ASAP2, THOC2,
STYX, OSBP2, RNF139, HEMGN, KIF18A, SULT1B1, HTR1F, SYT12, TAMALIN, SCAP, IL17RB, CLIC6, PRSS23, ING5, SEMA4B, COX5B, ELK4, LDLRAP1, ATG13, SNRPE, ATP2B1, HSH2D, NFATC3, CDH22, SPA17,
SRD5A2, ACSM3, ARHGAP6, EXOG, OPRPN, KIF13B, GRM1, CTBP1, CYSLTR1, STAG3, SLC36A4, CAMK2N2, ASXL2, CBX4, HOOK3, NUBP2, RAB33A, THBS3, SLC25A4, HSD17B3, SCIN, GCC1, RASAL1, H3C3, ESRRB,
KRT84, H3C10, SORL1, SRPK2, CDK2AP2, HIPK3, SPAG11A, CNGA3, UNC5A, GARS1, SLCO4C1, SLC29A1, RHOT1, ATG14, AKT1S1, HLX, GSDMB, NMT2, EIF3K, SUV39H2, PDE6C, MINK1, SERPINA7, BCLAF1, DNASE2,
CHFR, AKAP17A, FRRS1, CELF3, KLRG1, KCNK13, PLA2G6, MSR1, PLXNB3, MAPRE2, PSMB2, CLEC2D, DHRS9, PTPRJ, TMEM127, CCNB2, GHSR, SYT11, INCENP, AIF1, GPC2, SPRED1, IRX1, PIGF, INPP5B,
KREMEN1, PACS2, MUC3A, PDIK1L, PRDM2, ECEL1, CASQ1, BPIFA2, CXADR, NKX3-1, GDA, HHAT, PLPP5, SPATA21, SNORA29, BMP10, CLEC1A, SYNJ2BP, CA4, ZDHHC8, FXYD2, RASSF6, TLE5, BAP1, GPA33,
H3C13, H3C14, H3C15, TIAM2, CKAP2, AS3MT, BCAR3, STC2, FCGR1BP, CDC42BPB, MYH7, KDM1B, UPB1, PCK1, ATP5F1A, MATN4, DNMT3L, OBSL1, CENPH, TXK, IL18R1, TRPV2, IRAK2, PTPN14, AGXT2,
MAP3K4, EFL1, NEUROG3, SCN5A, GATA5, CASQ2, GPR39, BCL6, PIK3R1, KCNE5, ZNF224, NPAS1, GNB3, EGF, COX6A1, RABGAP1, TPCN2, IFT20, CYP2C18, NDUFS7, ACOT1, ALOX5AP, GDF11, CD109, SEPTIN8,
B4GALNT1, PLEKHN1, DBP, CRH
